Phenotype: Proximal fibular overgrowth
Species: Homo sapiens
Database: Human Phenotype Ontology gene annotations
Description: Overgrowth of the proximal part of the fibula.
Identifier: HP:0005067
Synonyms: Overgrowth of innermost part of calf bone
Parent terms: is a Fibular overgrowth

Genes with this phenotype in their diseases (1):
- CANT1 (calcium activated nucleotidase 1): Desbuquois dysplasia 1 (OMIM:251450)
